Organism: Caenorhabditis elegans
Source: WormBase phenotype annotations

Genes whose perturbation gives this phenotype (5):
- clh-3 (Chloride channel protein;Chloride channel protein clh-3): (RNAi) WBPaper00004650
- lev-11 (Levamisole resistant protein 11;Tropomyosin;Tropomyosin isoforms a/b/d/f;Tropomyosin isoforms c/e): (RNAi) WBPaper00013408
- pat-10 (EF-hand domain-containing protein): (RNAi) WBPaper00013408
- pezo-1 (Piezo-type mechanosensitive ion channel component 1): (allele) WBPaper00059759
- stim-1 (Stromal interaction molecule 1): (RNAi) WBPaper00028479

Further genes annotated to more specific terms (9):
let-23, vab-1, plc-1, plc-3, itr-1, kin-2, vav-1, goa-1, gdi-1

Phenotype: gonad sheath contractions variant
Animals exhibit variations in any physical or chemical process required for the contraction of a thin continuous tube surrounding the proximal portions of the ovary and covering the maturing oocytes to the near portion of the distal gonad arm, compared to control (Wormatlas).
Identifier: WBPhenotype:0001199
Parent terms: is a somatic sheath physiology variant
Child terms with annotated genes: gonad sheath contraction rate reduced (8); induced contraction rate variant (1); gonad sheath contraction rate increased (3)
